Organism: Arabidopsis thaliana
Source: AGRIS AtRegNet

Confirmed direct targets, PMID 25533953 (1):
- REV (Homeobox-leucine zipper family protein / lipid-binding START domain-containing protein)

Transcription factor: AT1G24030
